Organism: Homo sapiens
Source: ChEA3 tissue library, skin
Content: genes co-expressed with the factor in samples of this tissue

Co-expressed genes (300):
POU3F2, POU3F4, KLHDC8A, DPYSL5, GBX2, PRTG, EN2, CTNND2, CRB2, NCAN, SOX3, CNTFR, RFX4, SEMA5B, CPNE4, LRRC55, APC2, ILDR2, CNPY1, EFCC1, CELF3, RP11-216N14.5, NES, SMOC1, HNRNPUP1,
TMEM151B, IGDCC3, PCDH19, PCDH8, POU3F3, TTYH1, LRRC4B, DCC, SPSB4, IGFBPL1, PEG10, NEUROG2, ST8SIA2, EPCIP, GSX1, TUBA1A, TOX3, KCNC1, SCRT1, TRAPPC13P1, ST6GALNAC5, NKAIN4, DTX4, CACNG4, SOX11,
TAAR3P, BTBD17, DPYSL4, PTPRZ1, LRRTM3, PAX5, NXPH1, PLCH1, PREX1, PCDH15, MARCKSL1, BASP1P1, TMEM121B, COL2A1, MACROH2A2, RP1-161N10.1, TMEM200C, LY6H, RGMA, SOX21, KCNH8, PTPRD, DBX1, BRSK2, CTC-398G3.6,
GREB1, WSCD1, CCDC177, KCNQ2, CRMP1, PTPRN2, RHBDL3, CTXN1, GREB1L, MSI1, SEPTIN3, LPL, APLP1, RP11-364B14.3, MTTP, GAP43, CKB, OR5AK4P, GXYLT1P3, SHD, FIGNL2, MMD2, FXYD6, TSPAN11, SORBS2,
MLC1, TAGLN3, STMN3, CACNG7, HMGN2P6, KLHL14, PTN, EFNA2, FGFBP3, MEX3A, TUBB2B, PNMA2, LGI2, MAPK10, ZNF423, OR5AK2, FREM1, SNX18P13, UBE2SP1, ZIC1, CRABP1, KIF1B, DCAF12L2, TSPAN18, CPLX2,
GALP, LYPD1, BSN, FZD3, NRGN, HMGN2P3, SIPA1L2, GRM3, NEFM, NEFL, LRIG1, NXPH2, HMGN2P15, ABTB2, MGAT3, CNIH2, SLC8A3, ADGRL2, RPRML, MDK, SHC3, TRIM24, SALL2, FABP7, TMSB15A,
RP11-96L14.8, NEUROG3, PPM1E, CNN2P2, B4GALNT4, MAGI1, CRISPLD1, ZSCAN1, PATZ1, ILF3, SNRPGP2, SNAI1P1, ASCL1, TTBK1, RP11-341A11.3, NLGN3, SOX8, LMNB1, ABAT, NXF4, ANKRD63, MSI2, SLC35F1, PRDM12, TENM3,
SPRY2, DCHS1, MED15P8, KISS1R, MYH10, ELFN1, ZBTB12, NECAB2, OLFM3, TRIM53CP, EN1, SFPQ, RP11-56P9.5, OLIG1, CBX2, RP11-1221G12.2, FYN, BHLHE23, GNG4, NELL2, EZH2, SRGAP3, CENPV, ARK2C, NASP,
PBX2, FOXP4, PCDHGA3, RP11-72M10.7, FOXD4L4, RGS8, PSPC1, VANGL2, DOT1L, LRRC4, CCNJ, SDK2, CADM4, CYP26A1, EFNB3, GNG2, CSPG5, KLHL25, HIPK2, NR5A1, NRP2, FAM171A2, MTCL3, CKS1BP3, STOX2,
IGF2BP1, MANEAL, ALKAL2, FAM181A, RP11-434H6.2, TIMELESS, PRR36, CYTH2, ZNF48, SALL1, TRIM48, CDO1, EFNB2, LLGL1, SHISA3, CHD7, EWSR1, CXXC4, TEAD2, CCDC182, KCNF1, QKI, PIP5K1B, TRIM49B, SLC18A3,
FAM222A, HIC2, UBE2E3, SMO, SNX18P4, CYP4F24P, PSD, CHRNB2, BCL9, SMARCA4, SLIT1, RP11-403B2.10, KCNJ4, SEC14L1, PODXL2, DYNLL2, VSX2, CDH2, TCF12, NRCAM, BAALC, PHF21B, MVB12B, TUBB2A, CCDC184,
MAGEL2, RP11-424C20.2, APBA2, SPRY1, CNTN6, TMEM178A, DUX4L45, CDH20, GNRHR2P1, FAM201B, ISYNA1, TCF3, B3GAT1, FAT3, GRIN2B, AC007326.9, ADGRA1, RNF130, SNX18P8, SMARCB1, RP11-344E13.1, DIO3, HS6ST1, HNRNPD, NKAIN1

Transcription factor: SOX1 (SRY-box transcription factor 1)
